Organism: Homo sapiens
Source: miEAA, GO Annotations indirect mature

microRNAs (557):
hsa-miR-5696, hsa-miR-4777-5p, hsa-miR-1250-3p, hsa-miR-30c-2-3p, hsa-miR-6766-5p, hsa-miR-767-5p, hsa-miR-34a-5p, hsa-miR-34b-5p, hsa-miR-19a-3p, hsa-miR-323a-3p, hsa-miR-2681-5p, hsa-miR-1910-3p, hsa-miR-4305, hsa-miR-190a-3p, hsa-miR-6514-5p, hsa-miR-106a-5p, hsa-miR-5001-3p, hsa-miR-550b-3p, hsa-miR-3664-5p, hsa-miR-516b-3p, hsa-miR-30d-3p, hsa-miR-6739-5p, hsa-miR-520a-3p, hsa-miR-6785-5p, hsa-miR-15a-5p,
hsa-miR-6511a-5p, hsa-miR-3180-5p, hsa-miR-497-5p, hsa-miR-922, hsa-miR-302e, hsa-miR-7160-5p, hsa-miR-4510, hsa-miR-3154, hsa-miR-3614-5p, hsa-miR-181b-5p, hsa-miR-3064-3p, hsa-miR-378a-5p, hsa-miR-450b-3p, hsa-miR-887-5p, hsa-miR-6079, hsa-miR-107, hsa-miR-330-5p, hsa-miR-19b-3p, hsa-miR-1271-5p, hsa-miR-664b-3p, hsa-miR-769-3p, hsa-miR-29a-3p, hsa-miR-640, hsa-miR-130a-5p, hsa-miR-196a-3p,
hsa-miR-6748-5p, hsa-miR-761, hsa-miR-6859-5p, hsa-miR-21-5p, hsa-let-7d-5p, hsa-miR-3185, hsa-miR-5703, hsa-miR-3148, hsa-miR-3690, hsa-miR-3187-5p, hsa-miR-4683, hsa-miR-548ae-3p, hsa-miR-3714, hsa-miR-4789-5p, hsa-miR-766-3p, hsa-miR-3155b, hsa-miR-6886-5p, hsa-miR-548x-5p, hsa-miR-6880-5p, hsa-miR-92a-3p, hsa-miR-4774-3p, hsa-miR-4478, hsa-miR-195-5p, hsa-miR-1255a, hsa-miR-3689d,
hsa-miR-150-5p, hsa-miR-4284, hsa-miR-4252, hsa-miR-450a-1-3p, hsa-miR-605-3p, hsa-miR-6165, hsa-miR-548aj-5p, hsa-miR-4722-5p, hsa-miR-4282, hsa-miR-26a-5p, hsa-miR-6893-5p, hsa-miR-4701-5p, hsa-miR-455-3p, hsa-miR-96-5p, hsa-miR-6848-3p, hsa-miR-3122, hsa-miR-30d-5p, hsa-miR-6851-5p, hsa-miR-1468-3p, hsa-miR-30c-5p, hsa-miR-548aj-3p, hsa-let-7i-5p, hsa-miR-3174, hsa-miR-93-5p, hsa-miR-3201,
hsa-miR-6086, hsa-miR-3934-5p, hsa-miR-340-5p, hsa-miR-6127, hsa-miR-146b-5p, hsa-miR-519a-3p, hsa-miR-6722-3p, hsa-miR-181d-5p, hsa-miR-4691-5p, hsa-miR-4668-5p, hsa-miR-500a-3p, hsa-miR-4789-3p, hsa-miR-153-5p, hsa-miR-6835-3p, hsa-miR-4449, hsa-miR-3619-5p, hsa-miR-6869-5p, hsa-miR-377-5p, hsa-miR-545-3p, hsa-miR-128-3p, hsa-miR-6731-5p, hsa-miR-5088-5p, hsa-miR-5571-5p, hsa-miR-6849-3p, hsa-miR-3666,
hsa-miR-483-3p, hsa-miR-3605-5p, hsa-miR-4667-3p, hsa-miR-595, hsa-miR-6764-5p, hsa-miR-3163, hsa-miR-4791, hsa-miR-4762-3p, hsa-miR-1293, hsa-miR-668-3p, hsa-miR-6838-5p, hsa-miR-6732-3p, hsa-miR-7162-5p, hsa-miR-365b-3p, hsa-miR-4768-3p, hsa-miR-4756-3p, hsa-miR-4519, hsa-miR-331-3p, hsa-miR-30a-3p, hsa-miR-222-3p, hsa-miR-892b, hsa-miR-3663-5p, hsa-miR-371a-5p, hsa-miR-588, hsa-miR-519d-3p,
hsa-miR-4728-5p, hsa-miR-6501-3p, hsa-miR-4735-5p, hsa-miR-6763-5p, hsa-miR-6778-3p, hsa-miR-508-5p, hsa-miR-6083, hsa-miR-8086, hsa-miR-6515-5p, hsa-miR-8068, hsa-miR-3916, hsa-miR-556-3p, hsa-miR-4767, hsa-miR-4777-3p, hsa-miR-4786-5p, hsa-miR-4671-3p, hsa-miR-1249-5p, hsa-miR-200a-3p, hsa-miR-6733-5p, hsa-miR-503-5p, hsa-miR-2278, hsa-miR-142-3p, hsa-miR-6843-3p, hsa-miR-623, hsa-miR-484,
hsa-miR-520f-3p, hsa-miR-23c, hsa-miR-7153-3p, hsa-miR-590-3p, hsa-miR-4524b-5p, hsa-miR-5590-3p, hsa-miR-519b-3p, hsa-miR-216a-3p, hsa-miR-302a-3p, hsa-miR-877-5p, hsa-miR-651-5p, hsa-miR-410-3p, hsa-miR-302a-5p, hsa-miR-548p, hsa-miR-545-5p, hsa-miR-6835-5p, hsa-miR-3678-3p, hsa-miR-3157-5p, hsa-miR-7703, hsa-let-7g-5p, hsa-miR-302d-3p, hsa-miR-5582-3p, hsa-miR-1304-3p, hsa-miR-142-5p, hsa-miR-4473,
hsa-miR-146b-3p, hsa-miR-218-5p, hsa-miR-30e-3p, hsa-miR-6740-5p, hsa-miR-6832-3p, hsa-miR-6844, hsa-miR-449c-5p, hsa-miR-4327, hsa-miR-15b-5p, hsa-let-7e-3p, hsa-miR-182-5p, hsa-miR-4693-5p, hsa-miR-4649-3p, hsa-miR-612, hsa-miR-520b-3p, hsa-miR-6797-5p, hsa-miR-527, hsa-miR-367-3p, hsa-miR-6499-3p, hsa-miR-4433a-3p, hsa-miR-4772-3p, hsa-miR-512-3p, hsa-miR-501-5p, hsa-miR-1228-3p, hsa-miR-4709-3p,
hsa-miR-6512-3p, hsa-miR-6081, hsa-miR-215-5p, hsa-miR-1252-3p, hsa-miR-20b-5p, hsa-miR-518a-5p, hsa-miR-708-5p, hsa-miR-548c-3p, hsa-miR-940, hsa-miR-5586-3p, hsa-miR-510-3p, hsa-miR-519c-3p, hsa-miR-6890-3p, hsa-miR-375-3p, hsa-miR-6516-5p, hsa-miR-6720-5p, hsa-miR-548s, hsa-miR-520e-3p, hsa-miR-454-3p, hsa-miR-1245a, hsa-miR-4775, hsa-miR-183-5p, hsa-miR-3914, hsa-miR-3620-3p, hsa-miR-5187-5p,
hsa-miR-548d-3p, hsa-miR-6736-3p, hsa-miR-374a-5p, hsa-miR-1253, hsa-miR-5589-3p, hsa-miR-3152-5p, hsa-miR-5088-3p, hsa-miR-1226-3p, hsa-miR-2392, hsa-miR-6730-3p, hsa-miR-5692a, hsa-miR-130b-3p, hsa-miR-1470, hsa-miR-939-3p, hsa-miR-29c-3p, hsa-miR-125b-5p, hsa-let-7a-5p, hsa-miR-3123, hsa-miR-548h-3p, hsa-miR-875-5p, hsa-miR-7158-3p, hsa-miR-135b-5p, hsa-miR-6769a-5p, hsa-miR-6790-3p, hsa-miR-6501-5p,
hsa-miR-423-3p, hsa-miR-6765-5p, hsa-miR-4695-5p, hsa-miR-3929, hsa-miR-10a-5p, hsa-miR-4701-3p, hsa-miR-383-3p, hsa-miR-3613-3p, hsa-miR-301b-3p, hsa-miR-26b-5p, hsa-miR-425-5p, hsa-miR-6131, hsa-miR-6077, hsa-miR-3671, hsa-miR-4778-3p, hsa-miR-6873-5p, hsa-miR-5002-5p, hsa-miR-5693, hsa-miR-6788-5p, hsa-miR-5697, hsa-miR-1247-3p, hsa-miR-4319, hsa-miR-5189-5p, hsa-miR-3150b-3p, hsa-miR-7-1-3p,
hsa-miR-135a-5p, hsa-miR-5581-5p, hsa-miR-3681-5p, hsa-miR-3192-3p, hsa-miR-579-3p, hsa-miR-3133, hsa-miR-4435, hsa-miR-6799-5p, hsa-miR-373-3p, hsa-miR-6886-3p, hsa-miR-548j-3p, hsa-miR-548bb-3p, hsa-miR-6787-3p, hsa-let-7f-5p, hsa-miR-372-3p, hsa-miR-363-5p, hsa-miR-3202, hsa-miR-496, hsa-miR-130a-3p, hsa-miR-143-3p, hsa-miR-4755-3p, hsa-miR-4726-3p, hsa-miR-6821-3p, hsa-miR-1289, hsa-miR-3120-3p,
hsa-miR-758-3p, hsa-miR-3161, hsa-miR-30e-5p, hsa-miR-5011-5p, hsa-miR-1233-5p, hsa-miR-576-3p, hsa-miR-2467-3p, hsa-miR-4434, hsa-miR-6134, hsa-miR-3913-3p, hsa-miR-5684, hsa-miR-6513-3p, hsa-miR-570-3p, hsa-miR-6836-3p, hsa-miR-7977, hsa-miR-548ah-3p, hsa-miR-3187-3p, hsa-miR-1270, hsa-miR-6130, hsa-miR-424-5p, hsa-miR-936, hsa-miR-302c-3p, hsa-miR-6798-5p, hsa-miR-6760-5p, hsa-let-7b-5p,
hsa-miR-1277-5p, hsa-miR-301a-3p, hsa-miR-1304-5p, hsa-miR-1226-5p, hsa-miR-6888-5p, hsa-miR-95-5p, hsa-miR-5006-3p, hsa-miR-633, hsa-miR-4254, hsa-miR-17-5p, hsa-miR-520c-3p, hsa-miR-429, hsa-miR-6732-5p, hsa-miR-3139, hsa-miR-25-3p, hsa-miR-3117-5p, hsa-miR-4784, hsa-miR-103a-3p, hsa-miR-661, hsa-miR-516a-3p, hsa-miR-610, hsa-miR-1909-3p, hsa-miR-3976, hsa-miR-548am-3p, hsa-miR-548au-3p,
hsa-miR-1305, hsa-miR-302b-3p, hsa-miR-8085, hsa-miR-7-2-3p, hsa-miR-4446-5p, hsa-miR-764, hsa-miR-1343-5p, hsa-miR-448, hsa-miR-1295b-3p, hsa-miR-3611, hsa-miR-598-3p, hsa-miR-4758-5p, hsa-miR-132-3p, hsa-miR-6513-5p, hsa-miR-665, hsa-miR-3662, hsa-miR-30b-5p, hsa-miR-1827, hsa-miR-363-3p, hsa-miR-424-3p, hsa-miR-6808-5p, hsa-miR-24-3p, hsa-miR-200b-3p, hsa-miR-4533, hsa-miR-6825-5p,
hsa-miR-6756-5p, hsa-miR-5008-5p, hsa-miR-5197-3p, hsa-miR-3175, hsa-miR-4802-5p, hsa-miR-4481, hsa-miR-3913-5p, hsa-miR-32-5p, hsa-miR-4715-3p, hsa-miR-1262, hsa-miR-33a-3p, hsa-miR-93-3p, hsa-miR-7847-3p, hsa-miR-3617-3p, hsa-miR-4279, hsa-miR-1915-3p, hsa-miR-491-5p, hsa-miR-6730-5p, hsa-miR-6875-3p, hsa-miR-34a-3p, hsa-miR-505-5p, hsa-miR-3155a, hsa-miR-1238-5p, hsa-miR-646, hsa-miR-583,
hsa-miR-4699-5p, hsa-miR-6769a-3p, hsa-miR-4325, hsa-miR-186-5p, hsa-miR-3149, hsa-miR-586, hsa-miR-192-5p, hsa-miR-6807-5p, hsa-miR-3942-3p, hsa-miR-92a-2-5p, hsa-miR-6849-5p, hsa-miR-765, hsa-miR-3646, hsa-miR-4537, hsa-miR-4795-5p, hsa-miR-214-3p, hsa-miR-186-3p, hsa-miR-466, hsa-miR-6856-5p, hsa-miR-4469, hsa-miR-6840-3p, hsa-miR-6860, hsa-miR-4516, hsa-miR-4295, hsa-miR-3150a-3p,
hsa-miR-548x-3p, hsa-miR-106b-5p, hsa-miR-3124-3p, hsa-miR-3919, hsa-miR-648, hsa-miR-6878-5p, hsa-miR-6851-3p, hsa-miR-202-5p, hsa-miR-4635, hsa-miR-3940-3p, hsa-miR-1233-3p, hsa-miR-4524a-3p, hsa-miR-125a-5p, hsa-miR-548aw, hsa-miR-7515, hsa-miR-146a-5p, hsa-miR-4680-5p, hsa-miR-1183, hsa-miR-105-5p, hsa-miR-520d-3p, hsa-miR-149-3p, hsa-miR-137-3p, hsa-miR-4712-3p, hsa-miR-1285-3p, hsa-miR-6073,
hsa-miR-1976, hsa-miR-6500-3p, hsa-miR-141-3p, hsa-miR-620, hsa-miR-23b-3p, hsa-miR-20a-5p, hsa-miR-365a-3p, hsa-miR-338-3p, hsa-miR-517-5p, hsa-miR-548g-5p, hsa-miR-8079, hsa-miR-16-5p, hsa-miR-3663-3p, hsa-miR-124-3p, hsa-miR-125a-3p, hsa-miR-155-5p, hsa-miR-6736-5p, hsa-miR-409-3p, hsa-miR-6791-3p, hsa-miR-548z, hsa-miR-548e-5p, hsa-miR-2682-5p, hsa-miR-200c-3p, hsa-miR-939-5p, hsa-miR-4483,
hsa-miR-376c-3p, hsa-miR-7150, hsa-miR-8076, hsa-miR-4530, hsa-miR-3197, hsa-miR-103a-2-5p, hsa-miR-335-3p, hsa-let-7e-5p, hsa-miR-4745-5p, hsa-miR-548f-5p, hsa-miR-28-5p, hsa-miR-4291, hsa-miR-4297, hsa-miR-5003-3p, hsa-miR-6883-5p, hsa-miR-6129, hsa-miR-6758-5p, hsa-miR-744-5p, hsa-miR-23a-3p, hsa-miR-6124, hsa-miR-3153, hsa-miR-6829-3p, hsa-miR-1225-3p, hsa-miR-203b-3p, hsa-miR-6778-5p,
hsa-miR-607, hsa-miR-193b-3p, hsa-miR-1255b-5p, hsa-miR-30a-5p, hsa-miR-30c-1-3p, hsa-miR-8063, hsa-miR-526b-3p, hsa-miR-4755-5p, hsa-miR-5089-5p, hsa-miR-6770-5p, hsa-miR-4422, hsa-miR-25-5p, hsa-miR-29b-3p, hsa-miR-6133, hsa-miR-7853-5p, hsa-miR-6792-3p, hsa-let-7c-5p, hsa-miR-145-5p, hsa-miR-502-5p, hsa-miR-3125, hsa-miR-3681-3p, hsa-miR-548aq-3p, hsa-miR-6749-3p, hsa-miR-6769b-5p, hsa-miR-6745,
hsa-miR-4645-3p, hsa-miR-328-3p, hsa-miR-4643, hsa-miR-4524a-5p, hsa-miR-92b-3p, hsa-miR-548ac, hsa-miR-599

microRNA set: activation of NF-kappaB-inducing kinase activity (GO:0007250)
